Organism: Candida albicans SC5314
Source: Gene Ontology annotations
Aspect: molecular function
Evidence codes: IBA biological aspect of ancestor

Genes annotated directly: enables, IBA (9):
- CAALFM_C109980CA
- CAALFM_C202820CA (putative hydrolase)
- CAALFM_C204830WA (uncharacterized protein)
- CAALFM_C207410WA (putative carboxylic ester hydrolase)
- CAALFM_C300890CA (uncharacterized protein)
- CAALFM_C402170CA (putative hydrolase)
- CAALFM_C505000CA
- CAALFM_C702140WA (uncharacterized protein)
- EHT1 (medium-chain fatty acid ethyl ester synthase/esterase)

GO term: monoacylglycerol lipase activity
Catalysis of the reaction: a monoacylglycerol + H2O = a fatty acid + glycerol + H+.
Identifier: GO:0047372
Parent terms: is a lipase activity; is a carboxylic ester hydrolase activity
